Organism: Rattus norvegicus
Source: Reactome, Enrichment Map gene sets
Note: members projected from human orthologs

Genes (77):
Actb, Actl6a, Actr5, Actr8, Ccnh, Cdk7, Cetn2, Chd1l, Cops2, Cops3, Cops4, Cops5, Cops6, Cops7a, Cops7b, Cops8, Cul4a, Cul4b, Ddb1, Ddb2, Ercc1, Ercc2, Ercc3, Ercc4, Ercc5,
Gps1, Gtf2h1, Gtf2h2, Gtf2h3, Gtf2h5, Ino80, Ino80b, Ino80c, Ino80d, Ino80e, Mcrs1, Mnat1, Nfrkb, Parp1, Parp2, Pcna, Pias1, Pias3, Pold1, Pold2, Pold3, Pold4, Pole, Pole2, Pole3,
Pole4, Polk, Rad23a, Rad23b, Rbx1, Rfc1, Rfc2, Rfc3, Rfc4, Rfc5, Rpa1, Rpa2, Rpa3, Rps27a, Ruvbl1, Sumo1, Sumo2, Sumo3, Tfpt, Ubb, Ubbl1, Ubc, Ube2i, Usp45, Xpa,
Xpc, Yy1

Pathway: Global Genome Nucleotide Excision Repair (GG-NER)
Identifier: R-RNO-5696399.1
